Organism: Homo sapiens
Source: Enrichr library ARCHS4 TFs Coexp
Set type: genes whose expression correlates most with the named gene across public RNA-seq samples
Resource: http://amp.pharm.mssm.edu/archs4

Genes (299):
A2ML1, ABCA12, ADGRF4, AHNAK2, ALDH3B2, ALOX12B, ALOXE3, ALS2CL, ANXA1, ANXA8, ANXA8L1, ANXA9, AQP3, ARHGEF34P, ARHGEF37, ARHGEF5, ASPRV1, ATG9B, ATP12A, BARX2, BICDL2, BNIPL, C15orf62, C1orf116, C6orf132,
CALML3, CALML5, CAPN1, CAPN14, CAPNS2, CARD18, CASP14, CBLC, CD9, CDC42BPG, CDH1, CDH26, CDH3, CDSN, CERS3, CLCA2, CLDN1, CLDN4, CLTB, CNFN, CNOT12, COL17A1, CRABP2, CRB3, CRCT1,
CRNN, CRYBG1, CRYBG2, CSTA, CSTB, CTC-518B2.8, CTNND1, CWH43, CYP4F22, CYSRT1, DEFB103A, DEFB103B, DEFB4A, DMKN, DSC1, DSC2, DSC3, DSG1, DSG3, DSP, DUOX1, DUOXA1, DUSP7, ECM1, EDN2,
EHF, EMP1, ENDOU, EPHA2, EPHX3, EPN3, EPS8L1, EPS8L2, ESRP1, ESRP2, EVPL, EVPLL, F11R, FABP5P7, FAM110C, FAM25A, FAT2, FERMT1, FGFBP1, FOXN1, GBP6, GIPC1, GJB2, GJB3, GJB4,
GJB5, GJB6, GLTP, GPR87, GRHL1, GRHL2, GSDMC, HAS3, HEPHL1, HR, HS3ST6, IFFO2, IGFL1, IL20, IL20RB, IL36A, IL36G, IL36RN, IRF6, ITPKC, IVL, JUP, KCNK7, KCTD11, KLF5,
KLK10, KLK11, KLK12, KLK13, KLK7, KLK8, KPLCE, KPRP, KRT1, KRT10, KRT13, KRT14, KRT16, KRT16P3, KRT16P6, KRT17, KRT19, KRT2, KRT23, KRT4, KRT5, KRT6A, KRT6B, KRT6C, KRT78,
KRT80, KRTDAP, LAD1, LCE1A, LCE1B, LCE1C, LCE1F, LCE2A, LCE2B, LCE2C, LCE2D, LCE3D, LCE3E, LCE6A, LGALS7, LGALS7B, LIPK, LIPM, LORICRIN, LY6D, LY6G6C, LYPD2, LYPD3, MAB21L4, MAL,
MAL2, MICALL1, MINK1, MPZL2, MUC21, MYO5B, NCCRP1, NDRG1, NECTIN1, NECTIN4, NHSL3, NIBAN2, NLRP10, OVOL1, PADI1, PAX9, PERP, PGLYRP4, PI3, PITX1, PKP1, PKP3, PLA2G2F, PLA2G4E, PLA2G4F,
PLCH2, PLD2, PLEKHN1, PNLIPRP3, POF1B, PPL, PPP1R13L, PROM2, PRSS22, PRSS8, RAB25, RAET1L, RAPGEFL1, RARG, RHCG, RHOD, RHOV, RIPK4, RNASE7, RNF39, RPTN, S100A11, S100A14, S100A16, S100A7,
S100A7A, S100P, SACK1B, SACK1C, SACK1G, SACK1H, SBSN, SCEL, SCNN1B, SDC1, SDCBP2, SDR16C5, SDR9C7, SEMA3F, SERPINA12, SERPINB12, SERPINB13, SERPINB3, SERPINB4, SERPINB5, SFN, SH3RF2, SLC10A6, SLC39A2, SLK,
SLURP1, SNX33, SOWAHB, SOX15, SPINK5, SPINK7, SPINT1, SPNS2, SPRR1A, SPRR1B, SPRR2A, SPRR2B, SPRR2D, SPRR2E, SPRR2F, SPRR2G, SPRR3, SSH3, ST14, SULT2B1, TACSTD2, TEAD3, TENT5B, TGM1, TGM3,
TINCR, TMBIM1, TMEM184A, TMEM40, TMEM79, TMPRSS11A, TMPRSS11B, TMPRSS11D, TMPRSS11E, TMPRSS11F, TMPRSS13, TNS4, TP63, TRIM16, TRIM29, TTC9, UPK2, VSIG10L, WFDC12, WFDC5, XKRX, ZNF185, ZNF750, ZNF812P

Gene list: GRHL3 human tf ARCHS4 coexpression
